# GSK1838705A

Organism: Homo sapiens
Source: KEA3, KinomeScan library
Content: kinases bound by a drug in KINOMEscan assays

Kinases bound (6):
- ALK (ALK receptor tyrosine kinase)
- FER (FER tyrosine kinase)
- IGF1R (insulin like growth factor 1 receptor)
- INSR (insulin receptor)
- INSRR (insulin receptor related receptor)
- LTK (leukocyte receptor tyrosine kinase)
